Organism: Danio rerio
Source: Gene Ontology annotations
Aspect: biological process
Evidence codes: IMP mutant phenotype

Genes annotated directly (2):
- cdh5 (cadherin 5): acts upstream of or within, IMP PMID:25373898
- wnt5b (wingless-type MMTV integration site family, member 5b): acts upstream of or within, IMP PMID:12676324

GO term: unidimensional cell growth
The process in which a cell irreversibly increases in size in one [spatial] dimension or along one axis, resulting in the morphogenesis of the cell.
Identifier: GO:0009826
Synonyms: cell growth along one axis; cell growth in one dimension; cell morphogenesis by unidimensional growth; polar cell growth; polarized cell growth
Parent terms: is a cell morphogenesis; is a cell growth; is a developmental growth involved in morphogenesis
